Organism: Homo sapiens
Source: Enrichr library Cancer Cell Line Encyclopedia
Set type: genes highly expressed in a cancer cell line relative to other lines
Resource: https://portals.broadinstitute.org/ccle/home

Genes (134):
AGR3 LOC100506558 MUC5AC KCNK15 LOC100505989 DPY19L1P1 LOC100507419 LILRB5 ACP4 KLF17 SOFU1 LOC100506999 LOC100505659 CIMIP6 INSL4 GIPC2 WDR38 LOC100505570 MYADML2 TFF1 RIT1 LOC100631378 PACSIN1 TMEM267 HTR1E
MIR9-1HG RASD1 DNAJC21 HAL TSPEAR-AS1 C1QTNF12 CMBL INS DIRAS1 STEAP4 FBXL13 STX19 NCCRP1 TPM3 TAT GSDMC PEG3 ENPP7 WWC2-AS2 FBXO4 RAD1 SCNN1A CPS1-IT1 LOC100506231 LOC100505562
SCT LOC100507630 LRTM2 WFDC10A CLDN10 SP8 GOT1L1 LINC00299 CACNG7 PRB1 LILRA4 OR2F1 FGG RND1 SLC6A14 LOC100506553 KIAA0319 PRB3 RICTOR GARIN4 OR4D1 KANK3 TDRKH RSPO3 EPHX3
LINC00319 LOC221122 POU3F4 LGSN LOC100128840 MAFK KSR1 LOC100292680 GRIK1-AS1 STK31 COL24A1 CYP2B7P ZPBP XAGE3 SACK1H KRTAP4-1 ESX1 TCP10L LMO7 CCL27 NPR1 LOC100506769 LOC647589 LOC100507146 TCF24
TRPV1 NDNF ICMT-DT SPATA31F2P APRG1 SNORD8 LOC401324 TREM1 CFAP100 SUGT1P1 AKR1D1 MPP7 FBXO39 HAR1A TDRD5 CCDC7 SPICE1 LOC100506790 KHDC1L LOC100652965 C8orf34 GOLPH3 HORMAD1 DSCAM-AS1 ZG16
CPS1 DSPP H1-8 FGA BASP1-AS1 SPAG8 ADGRD1 TAC4 CALCA

Set: NCIH2110 LUNG
